Pathway: eicosanoid signaling pathway
Species: Rattus norvegicus
Database: Rat Genome Database Pathway Ontology annotations
Description: Eicosanoids, derived from omega-3 or omega-6 fatty acids, are represented by the leukotriene and prostanoid classes of which the latter is represented by several families. Some can act as endogenous ligands for members of the peroxisomal proliferator-activated nuclear receptors (PPARs). Once activated, PPARs heterodimerize with the retinoid X receptor (RXR) and modulate the expression of target genes.
Identifier: PW:0000565
Parent terms: is a lipid hormone signaling pathway; is a lipid signaling pathway
Child terms with annotated genes: eicosanoid signaling pathway via peroxisome proliferator-activated receptor gamma (75); prostanoid signaling pathway (9)
Evidence codes: ISO sequence orthology

Genes annotated directly: ISO from PID (56):
- Akt1 (AKT serine/threonine kinase 1)
- Arhgef1 (Rho guanine nucleotide exchange factor 1)
- Arr3 (arrestin 3)
- Arrb2 (arrestin, beta 2)
- Blk (BLK proto-oncogene, Src family tyrosine kinase)
- Dnm1 (dynamin 1)
- Egf (epidermal growth factor)
- Egfr (epidermal growth factor receptor)
- Fgr (FGR proto-oncogene, Src family tyrosine kinase)
- Fyn (FYN proto-oncogene, Src family tyrosine kinase)
- Gna11 (G protein subunit alpha 11)
- Gna12 (G protein subunit alpha 12)
- Gna13 (G protein subunit alpha 13)
- Gna14 (G protein subunit alpha 14)
- Gna15 (G protein subunit alpha 15)
- Gnai2 (G protein subunit alpha i2)
- Gnaq (G protein subunit alpha q)
- Gnb1 (G protein subunit beta 1)
- Gnb5 (G protein subunit beta 5)
- Gng2 (G protein subunit gamma 2)
- Grk2 (G protein-coupled receptor kinase 2)
- Grk3 (G protein-coupled receptor kinase 3)
- Hck (HCK proto-oncogene, Src family tyrosine kinase)
- Icam1 (intercellular adhesion molecule 1)
- Lck (LCK proto-oncogene, Src family tyrosine kinase)
- Lyn (LYN proto-oncogene, Src family tyrosine kinase)
- Mapk11 (mitogen-activated protein kinase 11)
- Mapk14 (mitogen activated protein kinase 14)
- Nherf1 (NHERF family PDZ scaffold protein 1)
- Nos3 (nitric oxide synthase 3)
- Pik3cg (phosphatidylinositol-4,5-bisphosphate 3-kinase, catalytic subunit gamma)
- Pik3r5 (phosphoinositide-3-kinase, regulatory subunit 5)
- Pik3r6 (phosphoinositide-3-kinase, regulatory subunit 6)
- Plcb2 (phospholipase C, beta 2)
- Prkaca (protein kinase cAMP-activated catalytic subunit alpha)
- Prkca (protein kinase C, alpha)
- Prkcd (protein kinase C, delta)
- Prkce (protein kinase C, epsilon)
- Prkcg (protein kinase C, gamma)
- Prkch (protein kinase C, eta)
- Prkcq (protein kinase C, theta)
- Prkcz (protein kinase C, zeta)
- Prkg1 (protein kinase cGMP-dependent 1)
- Ptgdr (prostaglandin D2 receptor)
- Ptgir (prostaglandin I2 receptor)
- Rab11a (RAB11a, member RAS oncogene family)
- Rac1 (Rac family small GTPase 1)
- Rhoa (ras homolog family member A)
- Rock1 (Rho-associated coiled-coil containing protein kinase 1)
- Sele (selectin E)
- Src (SRC proto-oncogene, non-receptor tyrosine kinase)
- Syk (spleen associated tyrosine kinase)
- Tbxa2r (thromboxane A2 receptor)
- Tgm2 (transglutaminase 2)
- Vcam1 (vascular cell adhesion molecule 1)
- Yes1 (YES proto-oncogene 1, Src family tyrosine kinase)

Further genes annotated to more specific terms (81):
- Acaa1a (acetyl-CoA acyltransferase 1A)
- Acaa1b (acetyl-Coenzyme A acyltransferase 1B)
- Acadl (acyl-CoA dehydrogenase, long chain)
- Acadm (acyl-CoA dehydrogenase medium chain)
- Acox1 (acyl-CoA oxidase 1)
- Acox2 (acyl-CoA oxidase 2)
- Acox3 (acyl-CoA oxidase 3, pristanoyl)
- Acsbg1 (acyl-CoA synthetase bubblegum family member 1)
- Acsbg2 (acyl-CoA synthetase bubblegum family member 2)
- Acsl1 (acyl-CoA synthetase long-chain family member 1)
- Acsl3 (acyl-CoA synthetase long-chain family member 3)
- Acsl4 (acyl-CoA synthetase long-chain family member 4)
- Acsl5 (acyl-CoA synthetase long-chain family member 5)
- Acsl6 (acyl-CoA synthetase long-chain family member 6)
- Adcy2 (adenylate cyclase 2)
- Adipoq (adiponectin, C1Q and collagen domain containing)
- Angptl4 (angiopoietin-like 4)
- Apoa1 (apolipoprotein A1)
- Apoa2 (apolipoprotein A2)
- Apoa5 (apolipoprotein A5)
- Apoc3 (apolipoprotein C3)
- Aqp7 (aquaporin 7)
- Cd36 (CD36 molecule)
- Cd36l1 (CD36 molecule like 1)
- Cpt1a (carnitine palmitoyltransferase 1A)
- Cpt1b (carnitine palmitoyltransferase 1B)
- Cpt1c (carnitine palmitoyltransferase 1c)
- Cpt2 (carnitine palmitoyltransferase 2)
- Cyp27a1 (cytochrome P450, family 27, subfamily a, polypeptide 1)
- Cyp4a1 (cytochrome P450, family 4, subfamily a, polypeptide 1)
- Cyp4a2 (cytochrome P450, family 4, subfamily a, polypeptide 2)
- Cyp4a3 (cytochrome P450, family 4, subfamily a, polypeptide 3)
- Cyp4a8 (cytochrome P450, family 4, subfamily a, polypeptide 8)
- Cyp7a1 (cytochrome P450 family 7 subfamily A member 1)
- Cyp8b1 (cytochrome P450 family 8 subfamily B member 1)
- Dbi (diazepam binding inhibitor, acyl-CoA binding protein)
- Ehhadh (enoyl-CoA hydratase and 3-hydroxyacyl CoA dehydrogenase)
- Fabp1 (fatty acid binding protein 1)
- Fabp2 (fatty acid binding protein 2)
- Fabp3 (fatty acid binding protein 3)
- Fabp4 (fatty acid binding protein 4)
- Fabp5 (fatty acid binding protein 5)
- Fabp6 (fatty acid binding protein 6)
- Fabp7 (fatty acid binding protein 7)
- Fads2 (fatty acid desaturase 2)
- Gk (glycerol kinase)
- Gk2 (glycerol kinase 2)
- Gnas (GNAS complex locus)
- Gng12 (G protein subunit gamma 12)
- Hmgcs2 (3-hydroxy-3-methylglutaryl-CoA synthase 2)
- Ilk (integrin-linked kinase)
- Lpl (lipoprotein lipase)
- Me1 (malic enzyme 1)
- Mmp1 (matrix metallopeptidase 1)
- Myl3 (myosin light chain 3)
- Mylk (myosin light chain kinase)
- Nr1h3 (nuclear receptor subfamily 1, group H, member 3)
- Olr1 (oxidized low density lipoprotein receptor 1)
- Pck1 (phosphoenolpyruvate carboxykinase 1)
- Pck2 (phosphoenolpyruvate carboxykinase 2 (mitochondrial))
- Pdpk1 (3-phosphoinositide dependent protein kinase-1)
- Pltp (phospholipid transfer protein)
- Ppara (peroxisome proliferator activated receptor alpha)
- Ppard (peroxisome proliferator-activated receptor delta)
- Pparg (peroxisome proliferator-activated receptor gamma)
- Prkacb (protein kinase cAMP-activated catalytic subunit beta)
- Rxra (retinoid X receptor alpha)
- Rxrb (retinoid X receptor beta)
- Rxrg (retinoid X receptor gamma)
- Scd (stearoyl-CoA desaturase)
- Scd2 (stearoyl-Coenzyme A desaturase 2)
- Scd4 (stearoyl-coenzyme A desaturase 4)
- Scp2 (sterol carrier protein 2)
- Slc27a1 (solute carrier family 27 member 1)
- Slc27a2 (solute carrier family 27 member 2)
- Slc27a4 (solute carrier family 27 member 4)
- Slc27a5 (solute carrier family 27 member 5)
- Slc27a6 (solute carrier family 27 member 6)
- Sorbs1 (sorbin and SH3 domain containing 1)
- Ubc (ubiquitin C)
- Ucp1 (uncoupling protein 1)
